# Progressive bowing of long bones

Organism: Homo sapiens
Source: Human Phenotype Ontology gene annotations

Progressive bending or abnormal curvature of a long bone.

Genes with this phenotype in their diseases (2):
- FLNA (filamin A): Frontometaphyseal dysplasia (ORPHA:1826, occasional)
- MAP3K7 (mitogen-activated protein kinase kinase kinase 7): Frontometaphyseal dysplasia (ORPHA:1826, occasional)

Further genes annotated to more specific terms (1):
- MMP13 (matrix metallopeptidase 13)

Identifier: HP:0006383
Parent terms: is a Bowing of the long bones
Child terms with annotated genes: Progressive leg bowing (1)
